short-chain carboxylesterase activity
Drosophila melanogaster, Gene Ontology annotations

Catalysis of the reaction: a carboxylic ester + H2O = an alcohol + a carboxylic anion, where the carboxylic chain has 8 or fewer carbon atoms.

Identifier: GO:0034338
Parent terms: is a carboxylic ester hydrolase activity
Child terms with annotated genes: acetylesterase activity (3)
Aspect: molecular function
Evidence codes: IDA direct assay

Genes annotated directly (1):
- Est-6 (Esterase 6): enables, IDA PMID:28393888

Further genes annotated to more specific terms (2):
- Hydr1 (alpha/beta hydrolase 1)
- Hydr2 (alpha/beta hydrolase2)
